Relations of Homo sapiens NRXN1 in MSigDB transcription factor motif sets, through Pathway Commons

NRXN1 has its expression controlled by ATF1; CBFA2T2; CBFA2T3; CDX2; ESRRA; FOXJ2; GFI1; GTF2A1; GTF2A2; HNF4A; JUN; LEF1; MEIS1; MYC; MYCN; PAX4; POU2F1; PRRX2; RUNX1; TCF3; TLX2; ZBTB14; ZIC3.